# erythroderma

Organism: Mus musculus
Source: Mouse Genome Informatics, Mammalian Phenotype annotations of single-gene genotypes

exfoliation and widespread, intense reddening of the skin due to inflammatory skin disease

Genes whose perturbation gives this phenotype (5):
- Card11 (caspase recruitment domain family, member 11): Card11<unm>/Card11<unm> PMID:12818157
- Ikbkg (inhibitor of kappaB kinase gamma): Ikbkg<tm1Mka>/Ikbkg<+> PMID:10911991
- Loricrin (loricrin cornified envelope precursor protein): Loricrin<tm1Der>/Loricrin<tm1Der> PMID:11038185
- Rag2 (recombination activating gene 2): Rag2<tm1Avla>/Rag2<tm1Avla> PMID:17476358
- Trpv3 (transient receptor potential cation channel, subfamily V, member 3): Trpv3<tm1.2Clph>/Trpv3<tm1.2Clph> PMID:20403327

Identifier: MP:0003454
Parent terms: is a dermatitis
